Disease: amyotrophic lateral sclerosis type 18
Species: Saccharomyces cerevisiae S288C
Database: Alliance of Genome Resources disease annotations
Description: An amyotrophic lateral sclerosis that has material basis in mutation in the PFN1 gene on chromosome 17.
Identifier: DOID:0060209
Synonyms: ALS18; amyotrophic lateral sclerosis 18; PFN1-RELATED CONDITION
Parent terms: is a amyotrophic lateral sclerosis
Evidence codes: ISS sequence or structural similarity

Associated genes (1):
- PFY1 (profilin): implicated, ISS based on PFN1 (Hsa) PMID:37509182
